mitotic DNA integrity checkpoint (GO:0044774)
Caenorhabditis elegans, WormEnrichr library GO Biological Process AutoRIF Predicted zscore

Set type: genes predicted for the term from their co-expression with genes already linked to it

Genes (200):
aap-1 ani-1 apc-1 aptf-3 aspm-1 athp-2 bath-11 bath-12 bath-2 bath-34 bath-7 bltp-2 bmk-1 brf-1 btf-1 C08F8.3 C13G5.2 C16C8.12 C16C8.16 C18H2.2 C27F2.7 C28A5.1 C30G12.6 C32D5.10 C49F5.6
C50B6.3 cas-2 ccep-97 cdt-2 cec-6 cep-1 cfp-1 citk-2 cku-70 clk-2 coh-3 coh-4 ctf-4 ctnb-1 cye-1 cyk-4 D2030.8 dcr-1 ddx-19 dna-2 dnsn-1 dom-3 drsh-1 dscc-1 duo-1
duo-3 efl-1 egc-2 ego-1 eri-1 eri-5 F26G1.1 F35G12.5 F46B6.5 F52C6.2 F52C6.3 F54E12.2 F55A11.4 F56D2.2 F57C9.4 fbxa-206 fcd-2 fem-3 gbas-1 gld-3 gldr-2 glh-3 glp-1 gon-4 gsox-1
H04D03.2 H05L14.2 hcp-1 hcp-2 hcp-4 herd-1 heri-1 him-1 him-17 hira-1 hpo-40 hrpk-2 hsr-9 htp-3 icp-1 ints-7 isw-1 K05C4.4 K11H3.4 K12D12.5 klp-19 lex-1 lin-54 lotr-1 M116.5
mbtr-1 mcm-10 mcm-3 memi-1 mes-4 met-2 mip-1 mip-2 mop-25.3 mre-11 msh-2 msh-5 msh-6 mtr-4 mus-101 mut-7 nasp-2 nefr-1 nmy-2 npp-10 npp-14 npp-15 npp-21 npp-6 nyn-1
nyn-2 orc-1 orc-4 pash-1 pid-5 pig-1 pigg-1 plk-1 plk-2 pold-1 pole-1 polq-1 R119.1 R11D1.1 rad-50 rad-51 rad-54.L rcor-1 rcq-5 rga-3 rmh-1 rod-1 rpb-3 rrf-3 rtel-1
scc-1 sep-1 set-24 set-5 sin-3 slfl-3 slx-1 smc-4 smc-5 smc-6 smgl-2 sna-2 snpc-1.2 snpc-4 spd-5 such-1 sun-1 syp-5 T07C4.3 T07F8.4 T16G12.6 T24D1.2 T26A5.2 tbc-2 tbcd-1
tftc-3 tim-1 ubr-5 ulp-1 unc-59 usp-48 W03C9.2 W09D6.1 wago-1 wdr-5.3 wee-1.3 wrn-1 xpf-1 Y110A7A.9 Y119C1A.1 Y43E12A.3 Y53C10A.1 Y54G2A.12 Y57A10A.1 ythc-2 zen-4 zim-3 ztf-1 ztf-8 zyg-9
